Alpers-Huttenlocher syndrome
Homo sapiens, Orphanet rare diseases and associated genes

A cerebrohepatopathy and a rare and severe form of mitochondrial DNA (mtDNA) depletion syndrome characterized by the triad of progressive developmental regression, intractable seizures, and hepatic failure.

Identifier: ORPHA:726
Parent terms: is a Mitochondrial DNA depletion syndrome, hepatocerebral form; is a Neurometabolic disease; is a Mitochondrial disease with peripheral neuropathy; is a Genetic neurodegenerative disease; is a Mitochondrial disease with epilepsy; is a Rare syndromic intellectual disability without multiple congenital anomalies/dysmorphic syndrome; is a Rare neurodegenerative disease

Associated genes (1):
- POLG (DNA polymerase gamma, catalytic subunit): disease-causing germline mutation(s), PMID:22237560 PMID:22000311 PMID:23545419
